# 90S preribosome

Organism: Homo sapiens
Source: miEAA, miRPathDB GO Cellular component mature

microRNAs (1):
hsa-miR-30a-5p
